Organism: Mus musculus
Source: Gene Ontology annotations
Aspect: biological process
Evidence codes: IMP mutant phenotype

Genes annotated directly (1):
- Flrt2 (fibronectin leucine rich transmembrane protein 2): involved in, IMP PMID:21350012

Further genes annotated to more specific terms (5):
- Acvr1 (activin A receptor, type 1)
- Cplane2 (ciliogenesis and planar polarity effector 2)
- Gata5 (GATA binding protein 5)
- Tgfb2 (transforming growth factor, beta 2)
- Tgfbr2 (transforming growth factor, beta receptor II)

GO term: cell adhesion involved in heart morphogenesis
The attachment of a cell, either to another cell or to an underlying substrate such as the extracellular matrix, via cell adhesion molecules that contributes to the shaping of the heart.
Identifier: GO:0061343
Parent terms: is a cell adhesion; part of heart morphogenesis
Child terms with annotated genes: endocardial cushion fusion (5)
